PMC8724844-bt-30-1-98-supple2.xlsx-Hallmark pathways-EGR2 EGR2
Homo sapiens, Enrichr library Rummagene transcription factors

Study: PMC8724844
Set type: gene sets mined from supplementary tables of open-access papers
Resource: https://rummagene.com/

Genes (40):
ABCA2, AEBP1, AGO2, APOC1, ATP6V1H, CDA, CDK4, CLU, E2F1, EIF4A2, ESRRA, GAPDH, GATA1, GYPC, HADHB, HMOX1, HPGD, IL4, INSIG1, KIF20B, LAMA2, LONP2, MAP3K7, MAPKAPK2, MSH2,
NCOA7, PDK3, PMP22, RAB40C, RBP4, RDH16, RELA, SLC35B2, SLC6A14, SOX3, TMEM164, TNFRSF21, VPS28, WARS1, ZNRF4
